Organism: Homo sapiens
Source: miEAA, NPInter mature

microRNAs (4):
hsa-miR-1197, hsa-miR-185-3p, hsa-miR-4306, hsa-miR-4644

microRNA set: RP11-582J16.3
